# PMC11215755__F3

Organism: Homo sapiens
Source: Harmonizome dataset PFOCR Pathway Figure Associations 2024
Set type: pathway
Association: protein-pathway associations extracted from figures in published literature
Measurement: association by literature curation

Signalling and epigenetic mechanisms limiting the efficacy of PI3K inhibitors (Pathway Figure Optical Character Recognition, )

Genes (9):
PDPK1, KMT2D, PTEN, BRCA1, CCND1, PI3, CDK6, CDK4, INPP4B

Study: PMC11215755
Link: https://pfocr.wikipathways.org/figures/PMC11215755__F3.html
